Organism: Mus musculus
Source: Gene Ontology annotations
Aspect: biological process
Evidence codes: IDA direct assay; IEA electronic annotation; IMP mutant phenotype; ISO sequence orthology; ISS sequence or structural similarity

Genes annotated directly (8):
- Ctnnd1 (catenin delta 1): involved in, ISO
- Ddi2 (DNA-damage inducible protein 2): involved in, ISO
- Fabp5 (fatty acid binding protein 5, epidermal): acts upstream of or within, IMP (occurs in adipocyte) PMID:12540600
- Il1b (interleukin 1 beta): involved in, IDA PMID:16865359
- Inpp5k (inositol polyphosphate 5-phosphatase K): involved in, ISS; IEA; ISO
- Prkca (protein kinase C, alpha): involved in, IEA
- Prkcb (protein kinase C, beta): involved in, IMP PMID:10499500; IEA
- Ptprm (protein tyrosine phosphatase receptor type M): acts upstream of or within, ISO

Further genes annotated to more specific terms (22):
- Ace (angiotensin I converting enzyme)
- Ahi1 (Abelson helper integration site 1)
- Appl2 (adaptor protein, phosphotyrosine interaction, PH domain and leucine zipper containing 2)
- Cartpt (CART prepropeptide)
- Cers1 (ceramide synthase 1)
- Enpp1 (ectonucleotide pyrophosphatase/phosphodiesterase 1)
- Esr1 (estrogen receptor 1 (alpha))
- Grb10 (growth factor receptor bound protein 10)
- Grk2 (G protein-coupled receptor kinase 2)
- Gsk3a (glycogen synthase kinase 3 alpha)
- Lep (leptin)
- Lmbrd1 (LMBR1 domain containing 1)
- Myc (Myc proto-oncogene, bHLH transcription factor)
- Ostn (osteocrin)
- Pea15a (proliferation and apoptosis adaptor protein 15A)
- Pid1 (phosphotyrosine interaction domain containing 1)
- Rhoq (ras homolog family member Q)
- Sh2b2 (SH2B adaptor protein 2)
- Sirt6 (sirtuin 6)
- Stxbp3 (syntaxin binding protein 3)
- Tnf (tumor necrosis factor)
- Upk3b (uroplakin 3B)

GO term: negative regulation of D-glucose transmembrane transport
Any process that decreases the frequency, rate or extent of glucose transport across a membrane. Glucose transport is the directed movement of the hexose monosaccharide glucose into, out of or within a cell, or between cells, by means of some agent such as a transporter or pore.
Identifier: GO:0010829
Synonyms: negative regulation of glucose transmembrane transport
Parent terms: is a regulation of D-glucose transmembrane transport; is a negative regulation of transmembrane transport
Regulates: negatively regulates D-glucose transmembrane transport
Child terms with annotated genes: negative regulation of D-glucose import across plasma membrane (23)
